Disease: autosomal recessive progressive external ophthalmoplegia with mitochondrial DNA deletions 6
Species: Mus musculus
Database: Alliance of Genome Resources disease annotations
Description: A chronic progressive external ophthalmoplegia characterized by ptosis and ophthalmoplegia as well as other clinical manifestations and multiple mtDNA deletions in muscle that has material basis in homozygous mutation in the RRM1 gene on chromosome 11p15.
Identifier: DOID:0070759
Synonyms: PEOB6; RRM1-related disorder
Parent terms: is a Progressive External Ophthalmoplegia with Mitochondrial DNA Deletions, Autosomal Recessive
Evidence codes: IEA electronic annotation

Associated genes (1):
- Rrm1 (ribonucleotide reductase M1): implicated via orthology, IEA based on RRM1 (Hsa)
